# B cell costimulation (GO:0031296)

Organism: Homo sapiens
Source: miEAA, GO Annotations indirect mature

microRNAs (140):
hsa-miR-1273h-5p hsa-miR-500a-3p hsa-miR-4668-5p hsa-miR-199a-5p hsa-miR-329-3p hsa-miR-3065-3p hsa-miR-372-5p hsa-miR-548bb-3p hsa-miR-4272 hsa-miR-199b-5p hsa-miR-5186 hsa-miR-6513-5p hsa-miR-6779-5p hsa-miR-3197 hsa-miR-6778-3p hsa-miR-7703 hsa-miR-335-5p hsa-miR-4659b-3p hsa-miR-7106-3p hsa-miR-6888-5p hsa-miR-378j hsa-miR-25-3p hsa-miR-7977 hsa-miR-30c-2-3p hsa-miR-548ac
hsa-miR-4727-5p hsa-miR-383-3p hsa-miR-340-5p hsa-miR-4767 hsa-miR-1825 hsa-miR-3135a hsa-miR-455-3p hsa-miR-1295b-5p hsa-miR-4267 hsa-miR-6765-5p hsa-miR-1228-3p hsa-miR-6736-3p hsa-miR-30c-1-3p hsa-miR-4522 hsa-miR-92a-3p hsa-miR-8485 hsa-miR-4726-3p hsa-miR-6502-3p hsa-miR-3182 hsa-miR-6764-5p hsa-miR-6788-5p hsa-miR-3613-5p hsa-miR-362-3p hsa-miR-6836-3p hsa-miR-4433a-5p
hsa-miR-6738-3p hsa-miR-1224-3p hsa-miR-3667-3p hsa-miR-4659a-3p hsa-miR-32-5p hsa-miR-1912-3p hsa-miR-30b-3p hsa-miR-500b-3p hsa-miR-498-5p hsa-miR-184 hsa-miR-345-5p hsa-miR-4320 hsa-miR-485-5p hsa-miR-6871-3p hsa-miR-942-5p hsa-miR-6758-3p hsa-miR-3689b-3p hsa-miR-6720-5p hsa-miR-7113-5p hsa-miR-1281 hsa-miR-8071 hsa-miR-371a-5p hsa-miR-1827 hsa-miR-6827-3p hsa-miR-1203
hsa-miR-4330 hsa-miR-1910-3p hsa-miR-6134 hsa-miR-6089 hsa-miR-450a-1-3p hsa-miR-8070 hsa-miR-650 hsa-miR-18a-3p hsa-miR-3689a-3p hsa-miR-548h-3p hsa-miR-1915-3p hsa-miR-92b-3p hsa-miR-4691-5p hsa-miR-6839-5p hsa-miR-6888-3p hsa-miR-4691-3p hsa-miR-548z hsa-miR-6792-3p hsa-miR-3120-5p hsa-miR-503-3p hsa-miR-24-3p hsa-miR-4485-5p hsa-miR-373-5p hsa-miR-5001-3p hsa-miR-367-3p
hsa-miR-6511a-5p hsa-miR-3913-5p hsa-miR-363-3p hsa-miR-758-3p hsa-miR-616-5p hsa-miR-554 hsa-miR-3689c hsa-miR-508-5p hsa-miR-3612 hsa-miR-340-3p hsa-miR-548d-3p hsa-miR-4804-5p hsa-miR-1237-3p hsa-miR-3122 hsa-miR-6837-5p hsa-miR-6884-5p hsa-miR-3664-5p hsa-miR-3613-3p hsa-miR-371b-5p hsa-miR-4683 hsa-miR-3675-3p hsa-miR-4537 hsa-miR-6894-3p hsa-miR-6749-3p hsa-miR-6780a-5p
hsa-miR-7975 hsa-miR-887-5p hsa-miR-7106-5p hsa-miR-6512-3p hsa-miR-4783-5p hsa-miR-429 hsa-miR-4256 hsa-miR-6840-3p hsa-miR-6499-3p hsa-miR-4685-5p hsa-miR-125b-5p hsa-miR-4793-3p hsa-miR-1247-3p hsa-miR-6510-3p hsa-miR-766-3p
